Organism: Homo sapiens
Source: miEAA, NPInter mature

microRNAs (1):
hsa-miR-933

microRNA set: RP1-290I10.6
